hypertrophic cardiomyopathy 6
Mus musculus, Alliance of Genome Resources disease annotations

A familial hypertrophic cardiomyopathy that has material basis in heterozygous mutation in the gene encoding the gamma-2 regulatory subunit of AMP-activated protein kinase (PRKAG2).

Identifier: DOID:0110312
Synonyms: CMH6; familial hypertrophic cardiomyopathy 6; PRKAG2-related cardiomyopathy
Parent terms: is a familial hypertrophic cardiomyopathy
Evidence codes: IEA electronic annotation

Associated genes (1):
- Prkag2 (protein kinase, AMP-activated, gamma 2 non-catalytic subunit): implicated via orthology, IEA based on PRKAG2 (Hsa)
